SLC17A2 (Homo sapiens): relations recorded in curated interaction databases

SLC17A2 interacts with ABCB9 (IntAct/BioGRID) [PMID 28514442, 33961781]; ABCC10 (IntAct/BioGRID) [PMID 28514442, 33961781]; ABCD4 (IntAct/BioGRID) [PMID 28514442, 33961781]; ADCY3 (IntAct/BioGRID) [PMID 28514442, 33961781]; ALG9 (IntAct/BioGRID) [PMID 28514442, 33961781]; AMFR (IntAct/BioGRID) [PMID 28514442, 33961781]; ANO10 (IntAct/BioGRID) [PMID 28514442, 33961781]; ATG9A (IntAct/BioGRID) [PMID 28514442, 33961781]; ATL3 (IntAct/BioGRID) [PMID 28514442, 33961781]; ATN1 (HPRD) [PMID 16713569]; ATP11C (IntAct/BioGRID) [PMID 28514442, 33961781]; ATP13A2 (IntAct/BioGRID) [PMID 28514442]; ATP8A1 (IntAct/BioGRID) [PMID 28514442, 33961781]; BRI3BP (BioGRID) [PMID 33961781]; CCPG1 (IntAct/BioGRID) [PMID 28514442, 33961781]; CDK1 (HPRD) [PMID 11549262]; CTDNEP1 (IntAct/BioGRID) [PMID 28514442, 33961781]; DEGS1 (IntAct/BioGRID) [PMID 28514442, 33961781]; DPY19L4 (IntAct/BioGRID) [PMID 28514442, 33961781]; EMC3 (IntAct/BioGRID) [PMID 28514442]; FLVCR1 (BioGRID) [PMID 33961781]; HAX1 (HPRD) [PMID 16343815]; HNF1A (BIND) [PMID 14988562]; HNF4A (BIND) [PMID 14988562]; KCNJ11 (IntAct/BioGRID) [PMID 28514442, 33961781].
SLC17A2 interacts with KCNT2 (IntAct/BioGRID) [PMID 28514442, 33961781]; LRRC8D (IntAct/BioGRID) [PMID 28514442, 33961781]; MARCHF6 (IntAct/BioGRID) [PMID 28514442]; NPLOC4 (IntAct/BioGRID) [PMID 28514442, 33961781]; ODF1 (HPRD) [PMID 11468777]; PCNX3 (IntAct/BioGRID) [PMID 28514442, 33961781]; PPP1R15B (IntAct/BioGRID) [PMID 28514442, 33961781]; PSMD11 (IntAct/BioGRID) [PMID 28514442]; RHBDD3 (IntAct/BioGRID) [PMID 28514442, 33961781]; RNF115 (BioGRID) [PMID 33961781]; SARAF (IntAct/BioGRID) [PMID 28514442, 33961781]; SLC12A4 (IntAct/BioGRID) [PMID 28514442, 33961781]; SLC12A6 (IntAct/BioGRID) [PMID 28514442, 33961781]; SLC12A7 (IntAct/BioGRID) [PMID 28514442]; SLC16A13 (IntAct/BioGRID) [PMID 28514442, 33961781]; SLC29A1 (IntAct/BioGRID) [PMID 28514442, 33961781]; SLC30A6 (BioGRID) [PMID 33961781]; SLC41A3 (IntAct/BioGRID) [PMID 28514442]; SLC43A1 (IntAct/BioGRID) [PMID 28514442, 33961781]; SLC47A1 (IntAct/BioGRID) [PMID 28514442, 33961781]; SLC7A3 (IntAct/BioGRID) [PMID 28514442, 33961781]; SNAPIN (HPRD) [PMID 16169070]; SNX14 (IntAct/BioGRID) [PMID 28514442, 33961781]; SQLE (IntAct/BioGRID) [PMID 28514442, 33961781]; ST7L (IntAct/BioGRID) [PMID 28514442, 33961781].
SLC17A2 interacts with TAP2 (IntAct/BioGRID) [PMID 28514442, 33961781]; TMEM94 (IntAct/BioGRID) [PMID 28514442, 33961781]; TXNDC15 (IntAct/BioGRID) [PMID 28514442, 33961781]; UBAC2 (IntAct/BioGRID) [PMID 28514442, 33961781]; UBB (IntAct/BioGRID) [PMID 28514442, 33961781]; UBQLN2 (IntAct/BioGRID) [PMID 28514442]; UBQLN4 (IntAct/BioGRID) [PMID 28514442]; UCHL5 (IntAct/BioGRID) [PMID 28514442]; UFD1 (IntAct/BioGRID) [PMID 28514442, 33961781]; VCP (IntAct/BioGRID) [PMID 28514442]; YIPF4 (IntAct/BioGRID) [PMID 28514442]; ZMPSTE24 (IntAct/BioGRID) [PMID 28514442].